Apical hypertrabeculation of the left ventricle
Homo sapiens, Human Phenotype Ontology gene annotations

An increased number and density of the trabeculae in the apex (tip) of the left ventricle.

Identifier: HP:0031195
Parent terms: is a Abnormal morphology of left ventricular trabeculae

Genes with this phenotype in their diseases (1):
- NEXN (nexilin F-actin binding protein): autosomal recessive dilated cardiomyopathy 2M (OMIM:621261, 1/1)
